Hypothermia, Accidental
Homo sapiens, Enrichr library DisGeNET

Set type: genes associated with a disease
Resource: https://www.disgenet.org

Genes (12):
CHRNB2 CNR1 GCG GNRH1 IL12A IL12B LHB NOS2 SOD1 TNF TRH TSHB
